Gene set: Thyroxine Biosynthesis R-HSA-209968
Species: Homo sapiens
Database: Enrichr library Reactome 2022
Set type: genes taking part in a curated pathway
Resource: https://reactome.org/download-data

Genes (10):
CHGA TSHB DIO2 IYD SLC5A5 DIDO1 DIO3 DUOX1 TPO DUOX2
